cellular response to D-galactosamine
Rattus norvegicus, Gene Ontology annotations

Any process that results in a change in state or activity of a cell (in terms of movement, secretion, enzyme production, gene expression, etc.) as a result of a D-galactosamine stimulus.

Identifier: GO:1904422
Parent terms: is a cellular response to oxygen-containing compound; is a response to D-galactosamine
Aspect: biological process
Evidence codes: IEP expression pattern

Genes annotated directly (1):
- Ptn (pleiotrophin): involved in, IEP PMID:12057922
